alternative mRNA splicing, via spliceosome
Dictyostelium discoideum, Gene Ontology annotations

The process of generating multiple mRNA molecules from a given set of exons by differential use of exons from the primary transcript(s) to form multiple mature mRNAs that vary in their exon composition.

Identifier: GO:0000380
Synonyms: alternative nuclear mRNA splicing, via spliceosome
Parent terms: is a mRNA splicing, via spliceosome
Aspect: biological process
Evidence codes: IBA biological aspect of ancestor

Genes annotated directly (2):
- DDB_G0293064 (hypothetical protein): involved in, IBA
- ddx17 (DEAD/DEAH box helicase): involved in, IBA
